holliday junction resolvase complex
Homo sapiens, Harmonizome dataset COMPARTMENTS Text-mining Protein Localization Evidence Scores

A protein complex that mediates the conversion of a Holliday junction into two separate duplex DNA molecules; the complex includes a single- or multisubunit helicase that catalyzes the extension of heteroduplex DNA by branch migration and a nuclease that resolves the junction by nucleolytic cleavage. (Gene Ontology, GO_0048476)

Set type: cellular component
Association: protein-cellular component associations from automated text-mining of biomedical literature
Measurement: association by text-mining

Genes (45):
MUS81, SLX4, EME2, EME1, GEN1, ERCC4, RMI2, SLX4IP, GPR148, FAN1, RMI1, DCLRE1A, TERF2IP, ERCC1, RAD54L, FANCD2, RAD52, FANCM, XRCC3, WEE1, DCAF1, STRA13, FAAP24, UBA2, RAD51C,
PLK1, TERF2, XRCC2, UHRF1, APOLD1, FANCI, BLM, H2AX, UBE2N, POLL, ATM, GZMA, FANCA, DDB1, EXO1, CENPS, FEN1, TOP1, CDK1, SRSF1
